# male gamete generation

Organism: Sus scrofa
Source: Gene Ontology annotations
Aspect: biological process
Evidence codes: IEA electronic annotation

Generation of the male gamete; specialised haploid cells produced by meiosis and along with a female gamete takes part in sexual reproduction.

Genes annotated directly (2):
- HROB (homologous recombination factor with OB-fold): involved in, IEA
- MCM8 (minichromosome maintenance 8 homologous recombination repair factor): involved in, IEA

Further genes annotated to more specific terms (245):
A0A5G2RK49, A0A8W4FKH5, A0A8W4FLE8, A0A8W4FQS3, ABHD2, ACRBP, ACTL9, ADAD2, ADGB, ADGRG2, AGFG1, AKAP4, ALKBH5, AR, ARMC12, ASZ1, BAG6, BBOF1, BRCA2, BRDT, BSP1, BSPH1, BTBD18, C13H3orf62, C1H14orf39,
CABS1, CABYR, CATSPER1, CATSPER2, CATSPER3, CATSPERB, CATSPERD, CATSPERE, CATSPERZ, CCDC136, CCDC146, CCDC181, CCDC28A, CCDC34, CCDC42, CCER1, CCIN, CCR6, CDYL, CEP131, CETN2, CFAP157, CFAP20, CFAP206, CFAP43,
CFAP44, CFAP54, CFAP58, CFAP61, CFAP65, CFAP91, CFAP97D1, CFTR, CHD5, CHN2, CNBD2, CRTAP, CYLC1, CYLC2, DDX25, DDX4, DEFB4A, DMC1, DNAH1, DNAH12, DNAH3, DNALI1, DNMT3L, DPY19L2, DRC7,
DRC9, DZIP1, EFCAB9, ELSPBP1, F1RX69, FAM170A, FAM209B, FBXO47, FIGNL1, FKBP6, FNDC8, FOXA3, FOXJ2, FOXJ3, FXR1, GALNTL5, GARIN1A, GJA1, GK2, GPX4, H1-6, HERC4, HERPUD2, HMGB2, HOATZ,
HORMAD1, HSF2BP, HSF5, IFT20, IFT25, IFT81, IHO1, ING2, IQCF1, IQCN, IZUMO3, JAG2, KAT5, KATNAL1, KCTD19, KIT, LGR4, LOC100153093, LRGUK, LRRC46, LRRC8A, M1AP, MAEL, MEA1, MEI4,
MEIG1, MEIKIN, MEIOB, MEIOC, METTL14, MNS1, MORC1, MYCBPAP, NICOL1, NME5, NPR2, NR0B1, PAFAH1B2, PAFAH1B3, PCSK4, PDCL2, PFN4, PIWIL1, PIWIL2, PIWIL3, PLD6, PLN, PMFBP1, PNLDC1, PRM1,
PRM2, PRODH2, PSME4, PUM1, PYGO1, RACGAP1, RBX1, RFX2, RGS2, RHBDD1, RNF8, ROPN1, ROPN1L, RPL10L, RSBN1, RSPH6A, SASS6, SEC23IP, SEPTIN14, SERPINA5, SHCBP1L, SLC19A2, SLC25A31, SLC26A3, SLC71A1,
SNRPA1, SOD1, SOHLH2, SOX30, SOX9, SPACA1, SPACDR, SPAG17, SPATA16, SPATA20, SPATA25, SPATA32, SPATA6, SPATA6L, SPATC1L, SPEF2, SPINK2, SPMAP2, SPMIP7, SPPL2C, SSMEM1, STK33, STRA8, SUN5, SYCE3,
SYCP3, TBC1D21, TCFL5, TDRD1, TDRD5, TDRD6, TDRD7, TDRD9, TDRKH, TDRP, TESMIN, TEX11, TEX14, TMEM203, TMEM232, TNP1, TNP2, TOPAZ1, TPGS1, TRIP13, TSKS, TSSK2, TSSK3, TSSK6, TTC21A,
TTLL1, TTLL3, TTLL5, TTLL8, TUBG2, TXNDC8, TYRO3, UBR2, VDAC3, VPS54, XRN2, YTHDF2, ZC3H14, ZCWPW1, ZDHHC5, ZGLP1, ZMYND12, ZNF541, ZNF628, ZPBP

Identifier: GO:0048232
Parent terms: is a gamete generation
Child terms with annotated genes: male meiotic nuclear division (28); spermatogenesis (233)
